hsa-miR-6830-3p
Homo sapiens, DIANA-TarBase v9

Targets supported by HITS-CLIP (131):
- SWAP70 (switching B cell complex subunit SWAP70)
- HSPA1A (heat shock protein family A (Hsp70) member 1A)
- TFE3 (transcription factor binding to IGHM enhancer 3)
- ENAH (ENAH actin regulator)
- PPIB (peptidylprolyl isomerase B)
- HS6ST3 (heparan sulfate 6-O-sulfotransferase 3)
- ANKHD1-EIF4EBP3 (ANKHD1-EIF4EBP3 readthrough)
- LEMD3 (LEM domain containing 3)
- ZFR (zinc finger RNA binding protein)
- CNTN2 (contactin 2)
- MED17 (mediator complex subunit 17)
- ATP1A1 (ATPase Na+/K+ transporting subunit alpha 1)
- KRIT1 (KRIT1 ankyrin repeat containing)
- MYLK (myosin light chain kinase)
- AP3M2 (adaptor related protein complex 3 subunit mu 2)
- CMAS (cytidine monophosphate N-acetylneuraminic acid synthetase)
- RBM5 (RNA binding motif protein 5)
- EHBP1 (EH domain binding protein 1)
- SCRN1 (secernin 1)
- PRKDC (protein kinase, DNA-activated, catalytic subunit)
- SORBS1 (sorbin and SH3 domain containing 1)
- BRAF (B-Raf proto-oncogene, serine/threonine kinase)
- PDGFRA (platelet derived growth factor receptor alpha)
- GLDC (glycine decarboxylase)
- ADGRL1 (adhesion G protein-coupled receptor L1)
- KIAA0232 (KIAA0232)
- NEDD9 (neural precursor cell expressed, developmentally down-regulated 9)
- STAT3 (signal transducer and activator of transcription 3)
- ICA1 (islet cell autoantigen 1)
- SYNPO (synaptopodin)
- RBM15 (RNA binding motif protein 15)
- LYRM1 (LYR motif containing 1)
- QRICH1 (glutamine rich 1)
- CARNMT1 (carnosine N-methyltransferase 1)
- KMT2A (lysine methyltransferase 2A)
- TMOD1 (tropomodulin 1)
- ARHGAP26 (Rho GTPase activating protein 26)
- SYNE1 (spectrin repeat containing nuclear envelope protein 1)
- BLTP1 (bridge-like lipid transfer protein family member 1)
- SCG5 (secretogranin V)
- ENSG00000289027
- SMCHD1 (structural maintenance of chromosomes flexible hinge domain containing 1)
- EAF1 (ELL associated factor 1)
- VPS11 (VPS11 core subunit of CORVET and HOPS complexes)
- PACS1 (phosphofurin acidic cluster sorting protein 1)
- CNTNAP4 (contactin associated protein family member 4)
- TTC1 (tetratricopeptide repeat domain 1)
- GMEB2 (glucocorticoid modulatory element binding protein 2)
- TMEM196 (transmembrane protein 196)
- RGS4 (regulator of G protein signaling 4)
- ASCC3 (activating signal cointegrator 1 complex subunit 3)
- KAT5 (lysine acetyltransferase 5)
- DDB1 (damage specific DNA binding protein 1)
- FTSJ3 (FtsJ RNA 2'-O-methyltransferase 3)
- PSMD1 (proteasome 26S subunit, non-ATPase 1)
- MIOS (meiosis regulator for oocyte development)
- NUCB1 (nucleobindin 1)
- OTUB1 (OTU deubiquitinase, ubiquitin aldehyde binding 1)
- ADGRB3 (adhesion G protein-coupled receptor B3)
- USP34 (ubiquitin specific peptidase 34)
- MAPRE2 (microtubule associated protein RP/EB family member 2)
- SYN3 (synapsin III)
- TIMM44 (translocase of inner mitochondrial membrane 44)
- MRPL58 (mitochondrial ribosomal protein L58)
- DST (dystonin)
- MXRA7 (matrix remodeling associated 7)
- GNL3 (G protein nucleolar 3)
- KIAA0513 (KIAA0513)
- SAMD4B (sterile alpha motif domain containing 4B)
- MET (MET proto-oncogene, receptor tyrosine kinase)
- CACNA1B (calcium voltage-gated channel subunit alpha1 B)
- ADAM22 (ADAM metallopeptidase domain 22)
- ALCAM (activated leukocyte cell adhesion molecule)
- AARS1 (alanyl-tRNA synthetase 1)
- IL6R (interleukin 6 receptor)
- COL8A1 (collagen type VIII alpha 1 chain)
- KIZ (kizuna centrosomal protein)
- ABHD6 (abhydrolase domain containing 6, acylglycerol lipase)
- PAFAH1B1 (platelet activating factor acetylhydrolase 1b regulatory subunit 1)
- A2M (alpha-2-macroglobulin)
- KLHL18 (kelch like family member 18)
- NAP1L1 (nucleosome assembly protein 1 like 1)
- YTHDC2 (YTH N6-methyladenosine RNA binding protein C2)
- ENSG00000287694
- THRA (thyroid hormone receptor alpha)
- FGF9 (fibroblast growth factor 9)
- DZIP3 (DAZ interacting zinc finger protein 3)
- DLG1 (discs large MAGUK scaffold protein 1)
- MRPS34 (mitochondrial ribosomal protein S34)
- IGFBP5 (insulin like growth factor binding protein 5)
- SEPTIN9 (septin 9)
- EEF2 (eukaryotic translation elongation factor 2)
- ENSG00000284057
- ELP3 (elongator acetyltransferase complex subunit 3)
- DDX42 (DEAD-box helicase 42)
- FBXO11 (F-box protein 11)
- PPFIA1 (PPFI scaffold protein A1)
- COL4A2 (collagen type IV alpha 2 chain)
- PPP2R2A (protein phosphatase 2 regulatory subunit Balpha)
- NOTCH3 (notch receptor 3)
- MATR3 (matrin 3)
- XK (X-linked Kx blood group antigen, Kell and VPS13A binding protein)
- CBX6 (chromobox 6)
- PAICS (phosphoribosylaminoimidazole carboxylase and phosphoribosylaminoimidazolesuccinocarboxamide synthase)
- ZSCAN21 (zinc finger and SCAN domain containing 21)
- ARHGAP11A-SCG5 (ARHGAP11A-SCG5 readthrough)
- UBR3 (ubiquitin protein ligase E3 component n-recognin 3)
- ZSWIM6 (zinc finger SWIM-type containing 6)
- PLEKHA6 (pleckstrin homology domain containing A6)
- PHC3 (polyhomeotic homolog 3)
- TM4SF1 (transmembrane 4 L six family member 1)
- ITGB4 (integrin subunit beta 4)
- CLIP2 (CAP-Gly domain containing linker protein 2)
- AHNAK2 (AHNAK nucleoprotein 2)
- TP53INP2 (tumor protein p53 inducible nuclear protein 2)
- ARHGEF12 (Rho guanine nucleotide exchange factor 12)
- AKAP9 (A-kinase anchoring protein 9)
- KIF5A (kinesin family member 5A)
- NT5DC3 (5'-nucleotidase domain containing 3)
- POLR3GL (RNA polymerase III subunit GL)
- RAB22A (RAB22A, member RAS oncogene family)
- ENSG00000285953
- RABGAP1 (RAB GTPase activating protein 1)
- RBM39 (RNA binding motif protein 39)
- PSME3IP1 (proteasome activator subunit 3 interacting protein 1)
- PPP1R10 (protein phosphatase 1 regulatory subunit 10)
- NIPSNAP2 (nipsnap homolog 2)
- ZBTB10 (zinc finger and BTB domain containing 10)
- ANKHD1 (ankyrin repeat and KH domain containing 1)
- CTH (cystathionine gamma-lyase)
- CRLF3 (cytokine receptor like factor 3)
